GO term: regulation of translational fidelity
Species: Mus musculus
Database: Gene Ontology annotations
Description: Any process that modulates the ability of the translational apparatus to interpret the genetic code.
Identifier: GO:0006450
Synonyms: regulation of translational accuracy
Parent terms: is a regulation of biological quality
Child terms with annotated genes: positive regulation of translational fidelity (1); aminoacyl-tRNA metabolism involved in translational fidelity (13); regulation of cytoplasmic translational fidelity (1)
Aspect: biological process
Evidence codes: IBA biological aspect of ancestor; IDA direct assay; IEA electronic annotation; ISO sequence orthology

Genes annotated directly (5):
- Aarsd1 (alanyl-tRNA synthetase domain containing 1): acts upstream of or within, IDA PMID:21285375 | involved in, IBA
- Dnajc2 (DnaJ heat shock protein family (Hsp40) member C2): involved in, IEA
- Gatc (glutamyl-tRNA amidotransferase subunit C): involved in, IEA
- Rps5 (ribosomal protein S5): involved in, IEA; ISO
- Yrdc (yrdC domain containing (E.coli)): involved in, IBA

Further genes annotated to more specific terms (13):
- Aars1 (alanyl-tRNA synthetase 1)
- Aars2 (alanyl-tRNA synthetase 2, mitochondrial)
- Cdk5rap1 (CDK5 regulatory subunit associated protein 1)
- Dtd1 (D-tyrosyl-tRNA deacylase 1)
- Dtd2 (D-tyrosyl-tRNA deacylase 2)
- Iars1 (isoleucyl-tRNA synthetase 1)
- Iars2 (isoleucine-tRNA synthetase 2, mitochondrial)
- Lars1 (leucyl-tRNA synthetase 1)
- Lars2 (leucyl-tRNA synthetase, mitochondrial)
- Prorsd1 (prolyl-tRNA synthetase domain containing 1)
- Tars2 (threonyl-tRNA synthetase 2, mitochondrial (putative))
- Vars1 (valyl-tRNA synthetase 1)
- Vars2 (valyl-tRNA synthetase 2, mitochondrial)
